Organism: Homo sapiens
Source: Enrichr library PFOCR Pathways 2023
Set type: genes read from a pathway figure of a published paper
Resource: https://pfocr.wikipathways.org/

Genes (9):
- CCR7 (C-C motif chemokine receptor 7)
- CD40 (CD40 molecule)
- FCER2 (Fc epsilon receptor II)
- FCER2A
- IL10 (interleukin 10)
- IL4R (interleukin 4 receptor)
- IRF4 (interferon regulatory factor 4)
- IRF8 (interferon regulatory factor 8)
- KLF4 (KLF transcription factor 4)

Gene set: PMC4770095 F2
Study: PMC4770095
